# RNA polymerase II transcription factor complex (GO:0090575)

Organism: Saccharomyces cerevisiae
Source: YeastEnrichr library GO Cellular Component 2018
Set type: genes annotated to a Gene Ontology cellular component

Genes (75):
- ASP1 (asparaginase ASP1)
- ASP3-1 (asparaginase ASP3-1)
- ASP3-2 (asparaginase ASP3-2)
- ASP3-3 (asparaginase ASP3-3)
- ASP3-4 (asparaginase ASP3-4)
- CAK1 (cyclin-dependent protein kinase-activating kinase CAK1)
- CCL1 (TFIIH complex kinase subunit CCL1)
- CSE2 (Cse2p)
- GAL11 (Gal11p)
- HAP2 (transcription activator HAP2)
- HAP3 (Hap3p)
- HAP4 (transcription factor HAP4)
- HAP5 (Hap5p)
- INO2 (Ino2p)
- INO4 (Ino4p)
- KIN28 (TFIIH complex serine/threonine-protein kinase subunit KIN28)
- MBP1 (transcription factor MBP1)
- MED1 (Med1p)
- MED11 (Med11p)
- MED2 (Med2p)
- MED4 (Med4p)
- MED6 (mediator complex subunit MED6)
- MED7 (mediator complex subunit MED7)
- MED8 (RNA polymerase II mediator complex subunit MED8)
- NRM1 (Nrm1p)
- NUT2 (mediator complex subunit NUT2)
- OAF1 (oleate-activated transcription factor OAF1)
- PGD1 (Pgd1p)
- PIP2 (oleate-activated transcription factor PIP2)
- RAD3 (TFIIH/NER complex ATP-dependent 5'-3' DNA helicase subunit RAD3)
- RGR1 (Rgr1p)
- ROX3 (Rox3p)
- SIN4 (Sin4p)
- SOH1 (mediator complex subunit SOH1)
- SPT15 (TATA-binding protein)
- SPT3 (transcriptional regulator SPT3)
- SRB2 (Srb2p)
- SRB4 (Srb4p)
- SRB5 (Srb5p)
- SRB6 (Srb6p)
- SRB7 (Srb7p)
- SRL3 (DNA-binding protein SRL3)
- SSL1 (TFIIH/NER complex subunit SSL1)
- SSL2 (TFIIH/NER complex ATPase/helicase subunit SSL2)
- STB1 (Stb1p)
- SWI4 (SBF complex DNA-binding subunit SWI4)
- SWI6 (transcriptional regulator SWI6)
- TAF1 (histone acetyltransferase)
- TAF10 (Taf10p)
- TAF11 (TATA-binding protein-associated factor TAF11)
- TAF12 (Taf12p)
- TAF13 (Taf13p)
- TAF14 (TATA-binding protein-associated factor TAF14)
- TAF2 (transcription initiation factor TFIID subunit TAF2)
- TAF3 (Taf3p)
- TAF4 (Taf4p)
- TAF5 (chromatin modification protein)
- TAF6 (TATA-binding protein-associated factor TAF6)
- TAF7 (TATA-binding protein-associated factor TAF7)
- TAF8 (Taf8p)
- TAF9 (chromatin modification protein)
- TFA1 (transcription factor TFIIE subunit TFA1)
- TFA2 (transcription factor TFIIE subunit TFA2)
- TFB1 (TFIIH/NER complex subunit TFB1)
- TFB2 (TFIIH/NER complex subunit TFB2)
- TFB3 (TFIIH/NER complex subunit TFB3)
- TFB4 (TFIIH/NER complex subunit TFB4)
- TFB5 (TFIIH complex subunit TFB5)
- TFB6 (TFIIH complex subunit TFB6)
- TFG1 (transcription factor IIF subunit TFG1)
- TFG2 (transcription factor IIF subunit TFG2)
- TOA1 (transcription initiation factor IIA large subunit)
- TOA2 (transcription initiation factor IIA subunit gamma)
- WHI5 (transcriptional repressor WHI5)
- XBP1 (Xbp1p)
